# Vaccinia virus ser/thr protein kinase-like protein (gene: B12R)

Organism: Homo sapiens
Source: Enrichr library Virus-Host PPI P-HIPSTer 2020
Set type: human proteins that interact, or are predicted to interact, with a virus or viral protein
Resource: http://phipster.org/

Genes (167):
CDK5R1, BRCA1, PRKCI, BCR, HNRNPA1, H2AX, PRDX1, ELAVL1, RAD23B, CCNG1, B2M, CSNK1A1, BAG3, CSNK1G1, AKT1, HSPA8, AP2A1, ESR1, NPM1, TRIM28, CSNK2A3, MAPKAPK3, PKM, HSPA4, STK3,
VCAM1, UBC, STAT1, PRKACA, FN1, SRPK2, ITK, UBE2D3, MMS19, UBE2D2, HNRNPA2B1, PHKG2, TUBA3C, CD8A, EGFR, ATM, STK25, CAB39, NOTCH1, YWHAZ, PAK1, MAPK1, CDKN2A, TUBA1C, EZR,
YWHAQ, TTBK1, CTNNB1, GCHFR, PSMD1, PRKACB, EFTUD2, EIF2AK2, ITGA4, CCNA2, PFAS, PLK1, NACA, SRC, SRPK1, PRKCA, PAK2, JAK1, BARD1, CSNK1G3, MAP3K3, RPL27A, SUMO1, HSPA5, RPS2,
SOD1, STK24, PTK2, FYN, HDAC1, LIMK1, PRSS3, SUMO2, TP53, CDK1, HSP90AA1, TRIB3, MAPK6, ACTA1, VRK2, PDPK1, GCH1, CSNK2A1, TUBA1A, CHEK1, PDPK2P, PLS3, PF4V1, YWHAE, PSMD4,
PRKCG, CSNK1D, IRS1, GRB2, VCP, CDK5, SFN, YWHAH, TAOK1, APP, CDK5R2, CSNK1E, LILRB1, SIRT1, CCND1, CAMKK2, CSNK2A2, MSN, EPHB2, UBE2D1, MAP2K3, PRKCD, CDK2, IRS2, YWHAB,
ABL1, PRKY, IRS4, TUBA4A, CCNB1, RAF1, CSNK2B, RIPK2, JAK2, ARPC1B, EIF4A3, GSK3A, ACTB, MYC, STAT3, UBE3A, FRS2, NEK6, IRAK1, GSK3B, CDK9, GRK2, VARS1, YWHAG, LYN,
UBD, AURKA, STX3, JAK3, ARRB2, CTDP1, PIK3R2, CDK4, SUB1, TTN, EP300, SQSTM1, PRKAA1, MAPK3, DCLK1, MAP2K7, PRKCQ
